Organism: Danio rerio
Source: FishEnrichr library GO Biological Process 2018
Set type: genes annotated to a Gene Ontology biological process

Genes (30):
- ccng1 (cyclin G1)
- pdgfbb (platelet derived growth factor subunit Bb)
- ccne1 (cyclin E1)
- ccnd1 (cyclin D1)
- ccnd2b (cyclin D2, b)
- ccne2 (cyclin E2)
- ccnjl (cyclin J like)
- rptor (regulatory associated protein of MTOR, complex 1)
- ccnf (cyclin F)
- ccnj (cyclin J)
- mnat1 (MNAT1 component of CDK activating kinase)
- trib1 (tribbles pseudokinase 1)
- ccna1 (cyclin A1)
- ccnb3 (cyclin B3)
- ccnb2 (cyclin B2)
- trib3 (tribbles pseudokinase 3)
- trib2 (tribbles pseudokinase 2)
- bccip (BRCA2 and CDKN1A interacting protein)
- ccnd2a (cyclin D2, a)
- ccnd3 (cyclin D3)
- si:ch211-132b12
- cdk5rap3 (CDK5 regulatory subunit associated protein 3)
- ccna2 (cyclin A2)
- ccng2 (cyclin G2)
- si:ch211-152f23
- ccni2 (cyclin I family, member 2)
- ccno (cyclin O)
- ccni (cyclin I)
- ccnb1 (cyclin B1)
- blm (BLM RecQ like helicase)

Set: regulation of protein serine/threonine kinase activity (GO:0071900)
